# tetrahydrofolic acid

Organism: Homo sapiens
Source: Probes & Drugs

Targets (12):
- ALDH1L1 (aldehyde dehydrogenase 1 family member L1): cofactor
- AMT (aminomethyltransferase): cofactor
- ATIC (5-aminoimidazole-4-carboxamide ribonucleotide formyltransferase/IMP cyclohydrolase): cofactor
- FTCD (formimidoyltransferase cyclodeaminase): cofactor
- MTFMT (mitochondrial methionyl-tRNA formyltransferase): cofactor
- MTHFD1 (methylenetetrahydrofolate dehydrogenase, cyclohydrolase and formyltetrahydrofolate synthetase 1): cofactor
- MTHFD2 (methylenetetrahydrofolate dehydrogenase (NADP+ dependent) 2, methenyltetrahydrofolate cyclohydrolase): cofactor
- MTHFR (methylenetetrahydrofolate reductase): cofactor
- MTR (5-methyltetrahydrofolate-homocysteine methyltransferase): cofactor
- SHMT1 (serine hydroxymethyltransferase 1): cofactor
- SHMT2 (serine hydroxymethyltransferase 2): cofactor
- SOST (sclerostin): biochemical pActivity 7.4
